Organism: Bos taurus
Source: Gene Ontology annotations
Aspect: molecular function
Evidence codes: IBA biological aspect of ancestor; IEA electronic annotation; ISS sequence or structural similarity

Genes annotated directly (1):
- GGCX: enables, IEA; ISS; IBA

GO term: gamma-glutamyl carboxylase activity
Catalysis of the reaction: peptidyl-glutamate + reduced vitamin K + CO2 + O2 = peptidyl-gamma-carboxyglutamate + vitamin K epoxide.
Identifier: GO:0008488
Parent terms: is a carboxy-lyase activity
